Organism: Homo sapiens
Source: Rat Genome Database disease ontology annotations
Evidence codes: IEP expression pattern

Genes annotated directly (1):
- ACKR1 (atypical chemokine receptor 1 (Duffy blood group)): IEP PMID:12533524

Further genes annotated to more specific terms (52):
- A2M (alpha-2-macroglobulin)
- AFG2A (AAA ATPase AFG2A)
- ALB (albumin)
- CCR5 (C-C motif chemokine receptor 5)
- CD163 (CD163 molecule)
- CD28 (CD28 molecule)
- CFB (complement factor B)
- DIAPH1 (diaphanous related formin 1)
- ELANE (elastase, neutrophil expressed)
- GJB2 (gap junction protein beta 2)
- HLA-DQB1 (major histocompatibility complex, class II, DQ beta 1)
- HLA-DRB1 (major histocompatibility complex, class II, DR beta 1)
- ICAM1 (intercellular adhesion molecule 1)
- IDO1 (indoleamine 2,3-dioxygenase 1)
- IFNG (interferon gamma)
- IL17D (interleukin 17D)
- IL18 (interleukin 18)
- IL1B (interleukin 1 beta)
- IL1RN (interleukin 1 receptor antagonist)
- IL2 (interleukin 2)
- IL23A (interleukin 23 subunit alpha)
- IL32 (interleukin 32)
- IL33 (interleukin 33)
- IL33R (interleukin 33 receptor)
- IL37 (interleukin 37)
- ILDR1 (immunoglobulin like domain containing receptor 1)
- LCN2 (lipocalin 2)
- MEFV (MEFV innate immunity regulator, pyrin)
- MME (membrane metalloendopeptidase)
- MMP2 (matrix metallopeptidase 2)
- MMP9 (matrix metallopeptidase 9)
- NCSTN (nicastrin)
- NFKB1 (nuclear factor kappa B subunit 1)
- NHEJ1 (non-homologous end joining factor 1)
- NLRP3 (NLR family pyrin domain containing 3)
- NOD2 (nucleotide binding oligomerization domain containing 2)
- PLAU (plasminogen activator, urokinase)
- PSEN1 (presenilin 1)
- PSENEN (presenilin enhancer, gamma-secretase subunit)
- PSTPIP1 (proline-serine-threonine phosphatase interacting protein 1)
- PTGER2 (prostaglandin E receptor 2)
- PTGS1 (prostaglandin-endoperoxide synthase 1)
- PTGS2 (prostaglandin-endoperoxide synthase 2)
- RYR1 (ryanodine receptor 1)
- SASH3 (SAM and SH3 domain containing 3)
- SLC38A8 (solute carrier family 38 member 8)
- TLR2 (toll like receptor 2)
- TLR4 (toll like receptor 4)
- TNC (tenascin C)
- TNF (tumor necrosis factor)
- TREM1 (triggering receptor expressed on myeloid cells 1)
- UNC80 (unc-80 subunit of NALCN channel complex)

Disease: Suppuration
A pathologic process consisting in the formation of pus.
Identifier: DOID:9005889
Synonyms: Pus
Parent terms: is a Inflammation
Child terms with annotated genes: suppurative otitis media (5); hidradenitis suppurativa (14); cellulitis (23); Abscess (15); Empyema (3)
